# CHUK

Organism: Homo sapiens
Source: miEAA, miRTarBase mature

microRNAs (7):
- hsa-miR-15a-5p
- hsa-miR-16-5p
- hsa-miR-195-5p
- hsa-miR-223-3p
- hsa-miR-23a-3p
- hsa-miR-23b-3p
- hsa-miR-98-5p
